Organism: Arabidopsis thaliana
Source: Gene Ontology annotations
Aspect: biological process
Evidence codes: IDA direct assay

Genes annotated directly (1):
- LecRK-I.9 (Concanavalin A-like lectin protein kinase family protein): acts upstream of or within, IDA PMID:16361528

GO term: focal adhesion assembly
The aggregation and bonding together of a set of components to form a focal adhesion, a complex of intracellular signaling and structural proteins that provides a structural link between the internal actin cytoskeleton and the ECM, and also function as a locus of signal transduction activity.
Identifier: GO:0048041
Parent terms: is a cell-substrate junction assembly; part of cell-matrix adhesion
